Disease: autosomal dominant progressive external ophthalmoplegia with mitochondrial DNA deletions 4
Species: Mus musculus
Database: Alliance of Genome Resources disease annotations
Description: A chronic progressive external ophthalmoplegia that has material basis in heterozygous mutation in the POLG2 gene on chromosome 17q23.3.
Identifier: DOID:0111525
Synonyms: PEOA4; progressive external ophthalmoplegia, autosomal dominant 4
Parent terms: is a autosomal dominant disease; is a chronic progressive external ophthalmoplegia
Evidence codes: IEA electronic annotation

Associated genes (3):
- Polg (polymerase (DNA directed), gamma): implicated via orthology, IEA based on PolG1 (Dme)
- Polg2 (polymerase (DNA directed), gamma 2, accessory subunit): implicated via orthology, IEA based on POLG2 (Hsa), PolG2 (Dme)
- Twnk (twinkle mtDNA helicase): implicated via orthology, IEA based on mtDNA-helicase (Dme)
